dehydroascorbic acid transmembrane transporter activity
Macaca mulatta, Gene Ontology annotations

Enables the transfer of dehydroascorbate, 5-(1,2-dihydroxyethyl)furan-2,3,4(5H)-trione, from one side of a membrane to the other.

Identifier: GO:0033300
Synonyms: dehydroascorbate transporter activity
Parent terms: is a vitamin transmembrane transporter activity
Aspect: molecular function
Evidence codes: IEA electronic annotation

Genes annotated directly: enables, IEA (7):
- SLC23A1 (solute carrier family 23 member 1)
- SLC2A3 (solute carrier family 2 (facilitated glucose transporter), member 3)
- SLC2A10 (solute carrier family 2 member 10)
- SLC2A2 (solute carrier family 2 member 2)
- LOC715795 (solute carrier family 2, facilitated glucose transporter member 3)
- SLC2A8 (solute carrier family 2 member 8)
- SLC2A1 (solute carrier family 2 member 1)
